follicular dendritic cell activation
Homo sapiens, Gene Ontology annotations

A change in the morphology or behavior of a follicular dendritic cell resulting from exposure to an activating factor such as a cellular or soluble ligand.

Identifier: GO:0002266
Parent terms: is a leukocyte activation
Aspect: biological process
Evidence codes: TAS traceable author statement

Genes annotated directly (1):
- FCGR2B (Fc gamma receptor IIb): involved in, TAS PMID:26683154
